malignant hyperthermia
Homo sapiens, Harmonizome dataset HPO Gene-Disease Associations

A genetic disease that is characterized by a drastic and uncontrolled increase in skeletal muscle oxidative metabolism, which overwhelms the body's capacity to supply oxygen, remove carbon dioxide, and regulate body temperature. (Human Disease Ontology, DOID_8545)

Link: http://compbio.charite.de/hpoweb/showterm?id=HP:0002047
Set type: phenotype
Association: gene-phenotype associations by mapping disease genes to disease phenotypes
Measurement: association by data aggregation

Genes (17):
ABCA12 CHRNA1 CHRND CHRNG CLCF1 CRLF1 EDAR EDARADD ELP1 GCDH HSPG2 MYH3 RAPSN RYR1 SCN4A STAC3 TRAF6
